visceral heterotaxy 4
Rattus norvegicus, Alliance of Genome Resources disease annotations

A visceral heterotaxy that is has material basis in heterozygous mutation in the ACVR2B gene on chromosome 3p22.

Identifier: DOID:0051019
Synonyms: HTX4; Visceral Heterotaxy 4, Autosomal
Parent terms: is a visceral heterotaxy
Evidence codes: IEA electronic annotation

Associated genes (1):
- Acvr2b (activin A receptor type 2B): implicated via orthology, IEA based on ACVR2B (Hsa)
